Relations of Homo sapiens LINC00467 in curated interaction databases, through Pathway Commons

LINC00467 interacts with AGO2 (BioGRID) [PMID 32159247]; DDX39A (BioGRID) [PMID 32393512]; HNRNPL (BioGRID) [PMID 28611215].